ZBED5 (zinc finger BED-type containing 5)
Homo sapiens, ChEA3 tissue library, retina

Content: genes co-expressed with the factor in samples of this tissue

Co-expressed genes (300):
SUPT7L KMT5B DNALI1 SLC25A27 ZNF512 EPM2AIP1 ZSCAN26 MTERF2 PHC1 RNF38 CXXC4 NR2C1 PNISR CLK1 ZFP62 ZNF22 NREP ING3 SF3B1 C2CD5 DMTF1 TRIM52 RNF146 GPM6A HNRNPDL
TIA1 SENP7 COMMD3 ZNF84 TRMT13 ZNF300 PHF10 ZKSCAN7 KLHL7 EPC1 GLCCI1 CGGBP1 MTERF4 SATB1 OGA ZMAT1 KIAA0408 EFCAB7 LZTFL1 ZBTB26 ZDHHC17 NCAM1 DACH1 TTC14 BHLHE22
YTHDC1 CCNG2 ZNF502 ZNF3 SOX2 RBM5 ORMDL1 ZSCAN9 RPL22 CELF2 RP5-981L23.2 GTF2IP4 CLK4 WDR19 SRSF5 POGZ ZNF117 GTF2I SLC25A36 ANAPC4 SRRM4 C9orf72 RCOR3 RBM4B MAB21L1
EPC2 GTF2IP1 DCTN4 RSRC2 COA5 MAPK8 SORCS1 TMTC4 ARGLU1 HMGN2 MLLT10 NRCAM PRPF38A H3-3A BACH2 NR2E1 CBLB ZNF662 TOP2B ZSWIM5 EIF4G2 WDR48 ANKRA2 SULT1C4 PTPRZ1
CRBN CCDC14 PRKAR2B TSTD2 RBM8A CREBZF PTPRO SUPT20H CNOT6 MYEF2 ANKRD49 NWD2 ARK2C RBM6 DCLK2 RNPC3 MEX3A ZKSCAN8 PTPRD LRRN3 ZNF608 UBA5 NSG2 HMGN3 CCT6A3P
DCAF8 KIDINS220 HEYL RAD21 LRRTM2 CSRNP2 ARHGEF7 LUC7L3 ZNF248 EIF4A2 VASH2 CCNT2 HNRNPK TOX3 HNRNPA1L2 PCDHB15 DTX4 STON1 MPPED2 AASDHPPT PAN3 AIF1L SPIN1 TRIM24 UBXN7
HECTD2 PCGF3 ZNF10 RNF144A ZNF781 MATR3 MOB3B COX20 SOX4 CD200 KDM3A PAIP2 UBE2E3 TMTC2 LSM11 USPL1 MEAF6 RABL2A IQCB1 HNRNPH1 CYP2C8 UHRF2 ZNF140 GOLGA6L9 SPIN3
KMT2E FUBP1 SNRPGP10 SEMA6A GSTA4 HNRNPA3 SCN3B RP11-168A11.4 AC009963.3 PLPPR1 PRP4K PKIA ZNF354C ZNF189 CUX2 RALGPS1 GTF2IRD2B CTNND2 RP4-635E18.9 CRACD PTMA TRA2A EML1 ZNF454 TOX
SMARCAD1 NSD3 AGAP4 PURG TARDBP ZIC3 MSL2 RP4-665N4.4 GRIA2 RP11-141C7.3 PCDH19 ZIC5 RP11-213G2.5 KLHDC2 NFYB YAE1 TRIM71 AUTS2 CASD1 ERV3-1 PPIEL CREB1 ZIC2 RPS3A CEP41
RTL5 CCDC39 SRGAP3 FABP7 MEIS1 C2orf68 SESTD1 SRSF11 ARL14EP PAN2 FNBP1L RBPJ CADM3 ATAT1 DHX36 TNKS PDIK1L SECISBP2 ZNF322 DCP1A TRIM67 METTL3 CNOT8 ZFP37 MAP3K7
C14orf39 DDX17 SAMTOR FAM76B SCRN3 MARCHF8 PAX6 ANKRD10 SNAPC3 UBXN4 NES NAA16 STOX2 SEZ6L HNRNPH3 ZNF776 CPSF7 RIMBP2 ULK2 CCDC82 ZNF251 CEP15 CASTOR3P ING4 NKTR
AC024937.6 CYP4F25P CHRNB4 MYB TMEM178A ATL1 FAM184A DDHD2 RSPO2 VPS45 MBTD1 RP11-616K6.1 PRPF39 AASDH JAKMIP2 ZNF711 KLF12 PDE7A HMGB1 ADHFE1 VANGL2 HNRNPA2B1 BMI1 ADGRL2 TSPYL4
